# bile acid-gated sodium channel activity

Organism: Canis lupus familiaris
Source: Gene Ontology annotations
Aspect: molecular function
Evidence codes: IEA electronic annotation

Enables the transmembrane transfer of a sodium ion by a channel that opens when bile acid has been bound by the channel complex or one of its constituent parts.

Genes annotated directly (1):
- ASIC5 (acid sensing ion channel subunit family member 5): enables, IEA

Identifier: GO:0160228
Parent terms: is a sodium channel activity
